Set: GOBP_RESPONSE_TO_FRUCTOSE
Species: Mus musculus
Database: MSigDB 2026.2.Mm, GO biological process
Description: response to fructose
Exact source: GO:0009750

Members (10):
Adipor2 Car1 Gckr Lcn2 Pck1 Ppara Slc26a6 Slc2a5 Srebf1 Xbp1
